Gene list: Hypermetric Saccades
Species: Homo sapiens
Database: Harmonizome dataset DisGeNET Gene-Phenotype Associations
Description: A saccade that overshoots the target with the dynamic saccade. (Human Phenotype Ontology, HP_0007338)
Link: https://www.disgenet.org/browser/0/1/0/C0423083
Set type: phenotype
Association: gene-phenotype associations curated from genetic association studies
Measurement: genetic association by data aggregation from genome-wide association and other genetic association studies

Genes (7):
- VPS13D (vacuolar protein sorting 13 homolog D)
- TPP1 (tripeptidyl peptidase 1)
- ATXN1 (ataxin 1)
- XRCC1 (X-ray repair cross complementing 1)
- ANO10 (anoctamin 10)
- GDAP2 (ganglioside induced differentiation associated protein 2)
- GRM1 (glutamate metabotropic receptor 1)
